GO term: synapse
Species: Rattus norvegicus
Database: Gene Ontology annotations
Description: The junction between an axon of one neuron and a dendrite of another neuron, a muscle fiber or a glial cell. As the axon approaches the synapse it enlarges into a specialized structure, the presynaptic terminal bouton, which contains mitochondria and synaptic vesicles. At the tip of the terminal bouton is the presynaptic membrane; facing it, and separated from it by a minute cleft (the synaptic cleft) is a specialized area of membrane on the receiving cell, known as the postsynaptic membrane. In response to the arrival of nerve impulses, the presynaptic terminal bouton secretes molecules of neurotransmitters into the synaptic cleft. These diffuse across the cleft and transmit the signal to the postsynaptic membrane.
Identifier: GO:0045202
Synonyms: synaptic junction
Parent terms: is a cell junction
Child terms with annotated genes: neuromuscular junction (107); excitatory synapse (107); inhibitory synapse (29); synaptic membrane (598); ribbon synapse (35); Schaffer collateral - CA1 synapse (162); glycinergic synapse (19); dopaminergic synapse (22); presynapse (917); postsynapse (1081); glutamatergic synapse (917); cholinergic synapse (22); GABA-ergic synapse (181); neuron to neuron synapse (570); serotonergic synapse (3); cerebellar Golgi cell to granule cell synapse (2); perforant pathway to dendrate granule cell synapse (3)
Aspect: cellular component
Further genes annotated only to more specific terms: 1245
Evidence codes: EXP inferred from experiment; IBA biological aspect of ancestor; IDA direct assay; IEA electronic annotation; IEP expression pattern; IMP mutant phenotype; ISO sequence orthology; ISS sequence or structural similarity; NAS non-traceable author statement; TAS traceable author statement

Genes annotated directly (179):
- Rpl11: is active in, EXP (part of forebrain) PMID:15020595; IDA (part of forebrain) PMID:15020595
- Rplp0 (ribosomal protein lateral stalk subunit P0): is active in, EXP (part of forebrain) PMID:14532281; IDA (part of forebrain) PMID:14532281; IEA; ISO
- Rap2a: is active in, IDA (part of forebrain) PMID:20159449; IEP (part of forebrain) PMID:20159449
- Lin7c: is active in, IDA (part of glutamatergic synapse; part of hippocampal formation) PMID:10362251; IBA; ISO | located in, IEA; ISO
- Nsmf: located in, IDA PMID:18303947; IEA
- Cyfip2: is active in, IBA; IEA; ISO | located in, IEA; ISO
- Dpysl3: is active in, EXP (part of brain) PMID:15169875; IDA (part of brain) PMID:15169875
- Dbnl: located in, EXP PMID:15014124; IEA; ISO
- Clcn3: located in, IDA (part of hippocampal neuron) PMID:11182090
- Camk2a: located in, EXP PMID:15659234; IEA; ISO
- Gria4: located in, IMP PMID:11036266; ISO
- Slc17a7: located in, IDA PMID:15681343; IEA; ISO
- Gripap1: located in, EXP PMID:20098723; IEA
- Cplx1: located in, IDA PMID:7553862
- Napb: located in, IDA PMID:11718992
- Abr: located in, EXP PMID:20962234; IEA
- Gria1: located in, IDA (part of hippocampal neuron) PMID:10939335; IMP PMID:12536214; IDA PMID:15681343; IDA PMID:23345231; 5 more
- Lzts3: located in, IDA PMID:27252646; IEA
- Ywhaq: is active in, IDA (part of forebrain) PMID:22911758; IEP (part of forebrain) PMID:22911758
- Cntn2: located in, IDA PMID:18179895
- Rab18: is active in, EXP (part of brain) PMID:24876496; IDA (part of brain) PMID:24876496
- Map1lc3a: is active in, IDA (part of glutamatergic synapse; part of hippocampal formation) PMID:15095872; IEP (part of glutamatergic synapse; part of hippocampal formation) PMID:15095872; EXP (part of brain) PMID:21797867; IDA (part of brain) PMID:21797867
- Stx2: is active in, IDA (part of brain) PMID:17110340; IEP (part of brain) PMID:17110340
- Cplx2: located in, IDA PMID:7553862
- Flot1: is active in, IDA (part of glutamatergic synapse; part of hippocampal formation) PMID:20669324
- Nlgn2 (neuroligin 2): located in, IDA PMID:37865312; ISS; IEA; ISO
- Kcna2: located in, EXP PMID:8361540; IEA
- Elmod1 (ELMO domain containing 1): is active in, IBA; IEA; ISO
- Syn1: located in, IDA PMID:24613359; ISS; IEA; ISO
- Actn1: is active in, IDA PMID:12223541
- Magi2: located in, IDA PMID:10548487; IDA (part of hippocampal neuron) PMID:10681527; IEA
- Grn: is active in, IDA (part of glutamatergic synapse; part of hippocampal formation) PMID:24046442
- Pclo: located in, IDA PMID:10707984; IEA; ISO
- Cbln1: is active in, IEA; ISO | located in, IEA; ISO
- Tenm2: located in, IDA PMID:21724987; IEA
- Drd4 (dopamine receptor D4): located in, IDA PMID:11902112
- Cdh13: is active in, IDA (part of GABA-ergic synapse; part of hippocampal formation) PMID:26460479
- Trim9: located in, IDA PMID:11524423; IEA
- Cdh2: located in, IDA PMID:18179895; ISO
- Erc1: located in, ISS; ISO
- Atcay: located in, IDA PMID:19861499
- Git1: is active in, IBA | located in, EXP PMID:17310244; EXP PMID:25284783; IEA; ISO
- Nlgn3: is active in, IBA | located in, IDA PMID:15681343; EXP PMID:17897391; IEA; ISO
- Dlg4: located in, IDA PMID:11483650; EXP PMID:11502259; IDA PMID:12097487; IDA PMID:14642282; 10 more
- Prkn: located in, IDA (part of dopaminergic neuron; part of substantia nigra) PMID:12150907
- Aldh1a1: located in, ISS; ISO
- C1qc: located in, IDA (part of retinal ganglion cell; adjacent to astrocyte) PMID:18083105; ISO
- Shank1: located in, IDA PMID:15496675; IEA
- Dnmbp: located in, IDA PMID:14506234; IEA
- Lrfn3: located in, EXP PMID:18227064; IEA
- Ptprn: is active in, IBA | located in, IDA PMID:8641276; IEA
- Ppp3ca: is active in, IDA (part of brain) PMID:1313851; IEP (part of brain) PMID:1313851
- Sh3kbp1: is active in, IDA PMID:16751601; IEP PMID:16751601 | located in, IEA
- Slc32a1: located in, IDA PMID:15681343
- Tufm: is active in, EXP (part of forebrain) PMID:14532281; IDA (part of forebrain) PMID:14532281
- Dpysl2 (dihydropyrimidinase-like 2): is active in, IDA PMID:19755421; IDA (part of brain) PMID:19755421; IDA (part of spinal cord) PMID:19755421; IDA (part of hippocampal formation) PMID:19755421; 4 more
- Ppp3cb: is active in, IDA (part of brain) PMID:1313851; IEP (part of brain) PMID:1313851
- Erc2: located in, TAS PMID:12163476; IEA; ISO
- Nlgn1: located in, IDA PMID:17582332; IDA PMID:37865312; IDA PMID:9278515; IEA; 1 more
- Camk2b: located in, EXP PMID:22579289; IEA
- Ndufa13: located in, IDA PMID:17523870
- Homer1 (homer scaffold protein 1): located in, EXP PMID:10433269; IEA
- Slc1a1: is active in, ISO | located in, IDA PMID:9409715; IEA; ISO
- Sqstm1: is active in, IDA (part of glutamatergic synapse; part of hippocampal formation) PMID:28231469
- Gpr37: is active in, IEA; ISO | located in, ISS; IEA; ISO
- Madd: is active in, IDA (part of hippocampal formation) PMID:9852129; IEP (part of hippocampal formation) PMID:9852129
- Ptger2: located in, IDA PMID:25047516
- Whrn: located in, EXP PMID:12641734; EXP PMID:16434480; IEA
- Kcnc2: located in, IDA PMID:7643197; IEA
- Vcan: is active in, EXP (part of forebrain) PMID:16507876; EXP (part of cerebellum) PMID:16507876; IDA (part of forebrain) PMID:16507876; IDA (part of cerebellum) PMID:16507876; 1 more
- C1qb: located in, IDA (part of retinal ganglion cell; adjacent to astrocyte) PMID:18083105; ISO
- Pcdh8: is active in, IDA (part of hippocampal formation) PMID:10383464; IBA
- Fmr1: located in, EXP PMID:15028757; IEA; ISO
- Vgf: is active in, EXP (part of forebrain) PMID:14720225; IDA (part of forebrain) PMID:14720225
- Eps15: is active in, IDA (part of glutamatergic synapse; part of hippocampal formation) PMID:25023288
- Grin2b: located in, IDA PMID:12732245; TAS PMID:16407536; ISO
- Flot2: is active in, EXP (part of brain) PMID:21797867; IDA (part of brain) PMID:21797867; IEP (part of brain) PMID:21797867
- Mapk8: located in, IDA PMID:29166604; IEA
- Slc6a17 (solute carrier family 6 member 17): is active in, IDA PMID:19147495; IMP PMID:19147495
- Pja2: located in, EXP PMID:7623148; IEA
- Atp1a3: located in, IDA PMID:16630822
- Ncan: is active in, EXP (part of forebrain) PMID:16507876; EXP (part of cerebellum) PMID:16507876; IDA (part of forebrain) PMID:16507876; IDA (part of cerebellum) PMID:16507876; 1 more
- Flrt3: located in, EXP PMID:22405201; IEA
- Ywhae: is active in, IDA (part of brain) PMID:7964746; IEP (part of brain) PMID:7964746
- Hcrt: located in, EXP PMID:9419374; IEA
- Ppfia4: located in, ISS (part of Purkinje cell)
- Ap2a2: is active in, IDA PMID:8682861; NAS PMID:8682861
- Usp46: is active in, IDA (part of glutamatergic synapse; part of hippocampal formation) PMID:26077708; IEP (part of glutamatergic synapse; part of hippocampal formation) PMID:26077708
- Glrb: located in, EXP PMID:22592841; IEA; ISO
- Sharpin: located in, EXP PMID:11178875; IEA
- C1qa: is active in, IBA | located in, IDA (part of retinal ganglion cell; adjacent to astrocyte) PMID:18083105; ISO
- Gria2: located in, IDA PMID:10027300; ISO
- Fcho2: is active in, IDA (part of hippocampal formation) PMID:20448150; IMP (part of hippocampal formation) PMID:20448150
- Glra3 (glycine receptor, alpha 3): located in, EXP PMID:19723286; IEA; ISO
- Sh3gl1: is active in, IDA (part of Schaffer collateral - CA1 synapse) PMID:11518713; IDA (part of hippocampal mossy fiber to CA3 synapse) PMID:11518713 | located in, IEA
- Rps15: is active in, EXP (part of forebrain) PMID:15020595; IDA (part of forebrain) PMID:15020595
- Srcin1: located in, IDA PMID:18662323
- Rac1: located in, EXP PMID:15800193; IEA
- Calb2: is active in, EXP (part of cerebellum) PMID:7790883; IDA (part of cerebellum) PMID:7790883; IEP (part of cerebellum) PMID:7790883 | located in, ISS; IEA; ISO
- Rpl18: is active in, EXP (part of forebrain) PMID:15020595; IDA (part of forebrain) PMID:15020595
- Pld1: is active in, IDA (part of brain) PMID:11752468; IEP (part of brain) PMID:11752468
- Lrp4: is active in, IEA; ISO | located in, IEA
- Napg: is active in, IDA (part of brain) PMID:11718992; IEP (part of brain) PMID:11718992
- Arpp19: located in, IDA PMID:2158525
- Slc6a7: is active in, EXP PMID:6286882; ISO
- Atg5 (autophagy related 5): is active in, IDA (part of glutamatergic synapse; part of hippocampal formation) PMID:28231469
- Grin2a: located in, TAS PMID:16407536; ISS; IEA; ISO
- Slitrk5 (SLIT and NTRK-like family, member 5): is active in, IDA (part of glutamatergic synapse; part of striatum) PMID:20418887; IMP (part of glutamatergic synapse; part of striatum) PMID:20418887
- Daam1: is active in, IDA (part of glutamatergic synapse; part of hippocampal formation) PMID:18832009
- Srpx2 (sushi-repeat-containing protein, X-linked 2): is active in, IDA (part of glutamatergic synapse; part of cerebral cortex) PMID:24179158; IEP (part of glutamatergic synapse; part of cerebral cortex) PMID:24179158 | located in, IEA
- Pick1: located in, IDA PMID:10027300; ISS; IEA; ISO
- Sv2a: located in, IDA PMID:10712642; IDA PMID:19176798
- Rapgef2: located in, IDA PMID:10548487
- Gdi2: is active in, EXP (part of cerebral hemisphere) PMID:24876496; IDA (part of cerebral hemisphere) PMID:24876496
- Kcnb1: located in, EXP PMID:9522360; IEA
- Rps6kb1: is active in, IDA (part of forebrain) PMID:12711090; IEP (part of forebrain) PMID:12711090 | located in, IEA
- Cdk5: located in, EXP PMID:23699505; IEA
- Brsk1: located in, EXP PMID:16630837; IEA
- Axin1: is active in, IDA (part of hippocampal formation) PMID:15228590
- Ppfia2: is active in, ISO | located in, ISO
- Rgs12: colocalizes with, IDA PMID:16819986 | located in, IEA
- Arfgap1: is active in, ISO | located in, ISO
- Rims4: is active in, IDA (part of glutamatergic synapse; part of brain) PMID:23303958; IDA (part of glutamatergic synapse; part of hippocampal formation) PMID:23303958; IEP (part of glutamatergic synapse; part of brain) PMID:23303958; IEP (part of glutamatergic synapse; part of hippocampal formation) PMID:23303958 | located in, IEA
- Phb1 (prohibitin 1): is active in, IDA (part of glutamatergic synapse; part of cerebral cortex) PMID:18504422
- Nck2: located in, IDA PMID:17310244
- Apoa4: is active in, EXP (part of brain) PMID:15169875; IDA (part of brain) PMID:15169875
- Rab1b: is active in, EXP (part of cerebral hemisphere) PMID:24876496; IDA (part of cerebral hemisphere) PMID:24876496
- Cript: located in, EXP PMID:10570482; IEA
- Syndig1: located in, EXP PMID:20152115; IEA
- Rabac1: is active in, IDA (part of hippocampal formation) PMID:10707984; IEP (part of hippocampal formation) PMID:10707984
- Ptgs2: located in, IDA PMID:25047516
- Sema4f: located in, IDA PMID:11483650
- Gad2: located in, IDA PMID:25852071; ISO
- Rpl18a: is active in, EXP (part of forebrain) PMID:16507876; EXP (part of cerebellum) PMID:16507876; IDA (part of forebrain) PMID:16507876; IDA (part of cerebellum) PMID:16507876
- Lgi1: located in, EXP PMID:16504945; IEA
- Glra1: located in, EXP PMID:6286620; ISS; IEA; ISO
- Rpl3: is active in, EXP (part of forebrain) PMID:14720225; IDA (part of forebrain) PMID:14720225
- Arhgdia: is active in, EXP (part of cerebral hemisphere) PMID:24876496; IDA (part of cerebral hemisphere) PMID:24876496
- Gabra3: is active in, IDA (part of GABA-ergic synapse; part of dorsal plus ventral thalamus) PMID:22539847
- Rps13: is active in, EXP (part of forebrain) PMID:15020595; IDA (part of forebrain) PMID:15020595
- Dlg1: located in, EXP PMID:10629225; IEA; ISO
- Rab21: is active in, EXP (part of brain) PMID:24876496; IDA (part of brain) PMID:24876496
- Ywhag: is active in, IDA (part of brain) PMID:7964746; IEP (part of brain) PMID:7964746
- Dlgap1: located in, IDA PMID:15496675; IEA; ISO
- Bcas1: is active in, IDA (part of forebrain) PMID:12427555; IEP (part of forebrain) PMID:12427555
- Rhob: is active in, IDA (part of cerebral cortex) PMID:10713089; IEP (part of cerebral cortex) PMID:10713089
- Rab8a: is active in, EXP (part of brain) PMID:24876496; IDA (part of brain) PMID:24876496
- Rela: is active in, EXP (part of cerebral cortex) PMID:8297787; IDA (part of cerebral cortex) PMID:8297787; IEP (part of cerebral cortex) PMID:8297787
- Ywhah: is active in, IDA (part of brain) PMID:7964746; IEP (part of brain) PMID:7964746
- Wasf1: located in, EXP PMID:17304222; IEA; ISO
- Slc6a8: is active in, EXP PMID:20731764; EXP (part of hippocampal formation) PMID:20731764; IDA PMID:20731764; IDA (part of hippocampal formation) PMID:20731764
- Cadps: located in, EXP PMID:10792045; EXP PMID:11927595; EXP PMID:14530279; EXP PMID:1516133; 3 more
- Arc (activity-regulated cytoskeleton-associated protein): located in, EXP PMID:17088211; EXP PMID:22579289; IEA
- Cdh23: is active in, ISO | located in, ISO
- Hapln1: is active in, IBA; IEA; ISO
- Fzd5: is active in, IDA (part of glutamatergic synapse; part of hippocampal formation) PMID:20530549; IEP (part of glutamatergic synapse; part of hippocampal formation) PMID:20530549 | located in, IEA; ISO
- Mylk: is active in, IDA (part of hippocampal formation) PMID:17093082
- Pgrmc1: located in, IDA (part of hippocampal neuron; part of cerebral cortex neuron) PMID:25390692
- Grid2: is active in, ISO | located in, IEA; ISO
- Eif5a: is active in, EXP (part of forebrain) PMID:14532281; IDA (part of forebrain) PMID:14532281; ISO
- Grin1: is active in, IBA | located in, IDA PMID:15681343; IDA PMID:15978582; IDA PMID:17003121; ISO
- Rock1: is active in, IDA (part of brainstem) PMID:22219271
- Exoc4: is active in, IBA | located in, IDA PMID:12738960
- Dlg3: located in, IDA PMID:12738960
- Lin7a: is active in, IDA (part of cerebral cortex) PMID:10341223; IEP (part of cerebral cortex) PMID:10341223; IBA
- Septin8: located in, EXP PMID:19196426; IEA
- Syngap1: located in, IEA | part of, IDA PMID:9620694
- Agrn: is active in, IBA; ISO | located in, IDA PMID:12796478; EXP PMID:8653787; IEA; ISO
- Synpo: located in, EXP PMID:9314539; IEA; ISO
- Prr7: located in, IDA (part of hippocampal neuron) PMID:27458189; IEA; ISO
- Cbln2: is active in, IBA; IEA; ISO | located in, IEA
- Atg16l1: is active in, IDA (part of glutamatergic synapse; part of hippocampal formation) PMID:28231469
- Kcnd2: located in, EXP PMID:11102480; EXP PMID:15736227; EXP PMID:17582333; EXP PMID:9070739; 2 more
- Pacsin1: located in, IDA PMID:21725280; IEA
- Efnb1: located in, IDA PMID:9883737
- Sh3gl2: is active in, IDA (part of Schaffer collateral - CA1 synapse) PMID:11518713; IDA (part of hippocampal mossy fiber to CA3 synapse) PMID:11518713 | located in, IEA
- Apbb1: located in, ISS; ISO
- Bcr: located in, EXP PMID:20962234; IEA
- Sparc: is active in, EXP (part of forebrain) PMID:16507876; EXP (part of cerebellum) PMID:16507876; IDA (part of forebrain) PMID:16507876; IDA (part of cerebellum) PMID:16507876

Genes annotated directly: is active in, ISO (216):
Ablim3, Add1, Adgrb2, Adora2b, Ap1g2, Ap1m1, Ap2m1, Ap2s1, Arpc1a, Arpc5l, Atp8a1, Brinp1, Caprin1, Cc2d1a, Cdh6, Cdh9, Chrna3, Chrnb2, Chrnb4, Clu, Cnnm2, Coro1b, Cpne4, Dab1, Dpp6,
Dvl3, Eef1a2, Eef1d, Eif1ax, Eif2s2, Eif2s3, Eif3b, Eif3i, Eif3l, Eif4g3, Eif5, Eif5b, Eif6, Elavl2, Elfn1, Elfn2, Fblim1, Fbxl20, Fga, Fgg, Fkbp1a, Fubp1, Gabrb3, Gnb1, Gnb2,
Gnb4, Gnb5, Gng12, Gng4, Gpc4, Gphn, Habp4, Hnrnpa0, Hnrnpa1, Hnrnpd, Hnrnpdl, Hnrnpf, Hnrnpl, Hnrnpll, Hnrnpm, Il1rap, Itpr1, LOC100360522, LOC100364427, LOC100910017, LOC102550668, LOC102550734, LOC102555453, LOC108350082, LOC108351703,
LOC120093557, LOC120095270, LOC120097492, LOC120099964, LOC120100003, LOC120103572, LOC134480185, LOC134480273, LOC134480302, LOC134480579, LOC134480843, LOC134484045, LOC134484054, LOC134484062, LOC134485591, LOC134485599, LOC134485939, LOC134486414, LOC134486654, Lrrtm4, Mlf2, Nrg3, Nrxn1, Nrxn3, Ntn1,
Nxph4, Ogt, Pak5, Pde10a, Plxna1, Ppa2, Ppfia3, Ppp2ca, Ppp2r1a, Ppp2r1b, Prkar1a, Prkar2a, Ptprz1, Purg, Qki, Rheb, Rpl10, Rpl10a, Rpl12, Rpl13, Rpl13a, Rpl14, Rpl17, Rpl19, Rpl21,
Rpl21l1, Rpl21l2, Rpl21l3, Rpl21l6, Rpl22, Rpl23a, Rpl23al1, Rpl23al6, Rpl23al7, Rpl23al9, Rpl26, Rpl27a, Rpl27al3, Rpl27al5, Rpl28, Rpl28l2, Rpl28l4, Rpl29, Rpl31, Rpl31l12, Rpl31l15, Rpl31l2, Rpl31l7, Rpl31l9, Rpl34,
Rpl35, Rpl35a, Rpl36, Rpl36a, Rpl36al1, Rpl36l3, Rpl36l5, Rpl36l6, Rpl36l7, Rpl37, Rpl37a, Rpl37l1, Rpl38, Rpl5, Rpl6, Rpl7, Rpl7a, Rpl8, Rpl9, Rplp1, Rplp1l1, Rplp2, Rps11, Rps12, Rps12l1,
Rps12l12, Rps12l2, Rps12l7, Rps12l8, Rps14, Rps16, Rps17, Rps18, Rps18l1, Rps19, Rps2, Rps20, Rps23, Rps24, Rps27, Rps27a, Rps28, Rps3, Rps3a, Rps4x, Rps5, Rps6ka1, Rps6ka6, Rps7, Rps9l1,
Rpsa, Rtn3, Slc18a1, Slc3a2, Tdrd1, Tdrd5, Tdrd6, Tpd52, Tuba1a, Uba52, Vcpip1, Vldlr, Wasf2, Wipf3, Ybx1, Ybx3

Genes annotated directly: located in, IEA (162):
Acp1, Acp2, Adarb1, Adgrl1, Amph, Anxa7, Anxa9, Ap1s2, Aph1b, Arf1, Arfgef2, Arhgap10, Arhgap26, Arhgap42, Arhgef37, Arhgef38, Arid1b, Asap1, Asap2, Baalc, Cacna1g, Cacng2, Cadm2, Cadm3, Cadm4,
Cadps2, Cav2, Cd24, Cdk16, Celf6, Cep89, Chat, Chrdl1, Crh, Crtam, Ctbp1, Cyfip1, Dcdc2a, Dlg2, Dlgap2, Dscaml1, Egr3, Enah, Etv5, Ext1, Ezh2, Farp1, Fbxo41, Fgf12, Fgf14,
Flrt2, Frmpd1, Frrs1l, Gjc1, Gjd2, Gls, Gnaq, Gprin3, Grip2, Grm2, Gsg1l, Hapln4, Hip1, Homer2, Homer3, Hrh1, Hrh2, Htr1f, Htr2b, Htr2c, Htr5b, Htr6, Htt, Iglon5, Igsf9,
Il1rapl2, Itsn1, Kcnab2, Kcnq2, Kcnq3, Klhl17, Lama5, Lrfn1, Lrfn2, Lrit3, Lrp6, Lsamp, Ly6al1, Ly6e, Ly6g6d, Ly6g6e, Ly6h, Ly6i, Lynx1, Lypd1, Lypd6, Lzts1, Mpst, Ndfip1, Negr1,
Npr2, Nrgn, Nrn1, Ntm, Olfm3, Opcml, Ophn1, Pate14, Pate14l1, Pdlim4, Phactr1, Pi4k2a, Pmch, Ppp1r9a, Prima1, Prkcg, Prrt1, Pten, Ptprs, Rab11fip5, Rasd2, Rasgrp2, Rgs8, Ric3, Rimbp2,
Rims2, Rims3, Septin11, Septin3, Sh3gl3, Sh3glb1, Sh3glb2, Shank2, Shc3, Sipa1l1, Slc17a6, Slc17a8, Slc1a6, Slc1a7, Slc30a3, Slurp2, Snph, Ssh1, Stac3, Stim1, Ston1, Ston2, Stx1a, Stxbp5, Synpr,
Tanc1, Tmod2, Tpgs1, Unc13b, Unc5c, Vamp1, Vamp3, Vamp7, Vamp9, Vps54, Vwc2, Vwc2l

Genes annotated directly: located in, ISO (73):
Lamb2, Pcdh15, Tln2, Mir126a, Septin2, Itga3, Mir129-2, Nos1, Spart, Mir221, Nmnat2, Lrrc4, Sncb, Cd53, C4b, Igsf8, Nrcam, C11h22orf39, Chn2, Dag1, Asic1, Cask, Gad1, Prss12, Myo7a,
Trappc4, Dennd1a, Zzef1, Asic2, Crkl, C4a, Dlgap4, Septin7, Ush1c, Utrn, Septin4, Tulp1, Nrg1, Mir101a, Mir100, Coro1c, Musk, Unc13a, Glra4, Mir146a, Mir153, Arr3, Vamp2, Snapin, Slc8a2,
Septin5, Gopc, Grid2ip, Capn5, Mir101-2, Mir143, Slc8a1, Syngr3, Grik4, P2rx7, Dars1, Sorbs1, Tmem240, Dnajc6, Mgll, Pcdha4, Slc9a6, Myrip, Mir125a, Grik1, Mir129-1, Ank3, Stx4

Genes annotated directly: is active in, IBA (52):
Acan, Actb, Actg1, Actg1l1, Bcan, Begain, C1ql2, C1ql3, C1ql4, Cdh16, Cdhr5, Chrm1, Chrm2, Chrm3, Chrm4, Chrm5, Cnih2, Cnih3, Cntn4, Cntnap1, Cntnap3, Cntnap4, Cntnap5a, Cntnap5b, Cntnap5bl1,
Cntnap5c, Dnm1, Dnm3, Doc2b, Egflam, Git2, Gpc2, Hapln2, Hrh3, Hrh4, Kidins220, Lama4, Lin7b, LOC102552318, Map1a, Mx1, Mx2, Ptprn2, Rph3a, Rph3al, Slc5a7, Syap1, Syt11, Syt4, Syt7,
Tiam1, Tiam2

Genes annotated directly: is active in, IEA; ISO (59):
- Actbl2 (actin, beta-like 2)
- Actc1 (actin, alpha, cardiac muscle 1)
- Akr1a1 (aldo-keto reductase family 1 member A1)
- Ap2b1 (adaptor related protein complex 2 subunit beta 1)
- Ca10 (carbonic anhydrase 10)
- Cdh10 (cadherin 10)
- Cdh11 (cadherin 11)
- Chrna2 (cholinergic receptor nicotinic alpha 2 subunit)
- Cntn1 (contactin 1)
- Coro1a (coronin 1A)
- Cpne7 (copine 7)
- Creld1 (CRELD disulfide isomerase 1)
- Dmtn (dematin actin binding protein)
- Dpysl5 (dihydropyrimidinase-like 5)
- Eef2 (eukaryotic translation elongation factor 2)
- Eif2s1 (eukaryotic translation initiation factor 2 subunit alpha)
- Eif3d (eukaryotic translation initiation factor 3, subunit D)
- Eif3f (eukaryotic translation initiation factor 3, subunit F)
- Fam171b (family with sequence similarity 171, member B)
- Fgb (fibrinogen beta chain)
- Fzd4 (frizzled class receptor 4)
- Gnat2 (G protein subunit alpha transducin 2)
- Gnaz (G protein subunit alpha z)
- Gng13 (G protein subunit gamma 13)
- Gng3 (G protein subunit gamma 3)
- Grid1 (glutamate ionotropic receptor delta type subunit 1)
- Hnrnpul1 (heterogeneous nuclear ribonucleoprotein U-like 1)
- Hnrnpul2 (heterogeneous nuclear ribonucleoprotein U-like 2)
- Lrit1 (leucine-rich repeat, Ig-like and transmembrane domains 1)
- Nudt3 (nudix hydrolase 3)
- Nufip1 (nuclear FMR1 interacting protein 1)
- Nwd2 (NACHT and WD repeat domain containing 2)
- Pabpc1 (poly(A) binding protein, cytoplasmic 1)
- Pgrmc2 (progesterone receptor membrane component 2)
- Ppm1h (protein phosphatase, Mg2+/Mn2+ dependent, 1H)
- Ppp2r2a (protein phosphatase 2, regulatory subunit B, alpha)
- Prkar1b (protein kinase cAMP-dependent type I regulatory subunit beta)
- Ranbp6 (RAN binding protein 6)
- Relb (RELB proto-oncogene, NF-kB subunit)
- Rpl15 (ribosomal protein L15)
- Rpl23 (ribosomal protein L23)
- Rpl24 (ribosomal protein L24)
- Rpl27 (ribosomal protein L27)
- Rpl32 (ribosomal protein L32)
- Rps10 (ribosomal protein S10)
- Rps15a (ribosomal protein S15a)
- Rps25 (ribosomal protein s25)
- Rps26 (ribosomal protein S26)
- Rps6ka4 (ribosomal protein S6 kinase A4)
- Rps9 (ribosomal protein S9)
- Slc16a1 (solute carrier family 16 member 1)
- Slc2a1 (solute carrier family 2 member 1)
- Slc6a11 (solute carrier family 6 member 11)
- Snx14 (sorting nexin 14)
- Tagln3 (transgelin 3)
- Ttyh1 (tweety family member 1)
- Vcp (valosin-containing protein)
- Wdr1 (WD repeat domain 1)
- Wnt3a (Wnt family member 3A)

Genes annotated directly: located in, ISS; IEA (6):
Cpt1c, Dscam, Kif1a, Olfm1, Psen1, Slc38a6

Genes annotated directly: located in, IEA; ISO (43):
- Dtna (dystrobrevin, alpha)
- Grin2d (glutamate ionotropic receptor NMDA type subunit 2D)
- Dvl1 (dishevelled segment polarity protein 1)
- Dlgap3 (DLG associated protein 3)
- Snap25 (synaptosome associated protein 25)
- Samd4a (sterile alpha motif domain containing 4A)
- Maco1 (macoilin 1)
- Neto2 (neuropilin and tolloid like 2)
- Nde1 (nudE neurodevelopment protein 1)
- Rims1 (regulating synaptic membrane exocytosis 1)
- Lrrk2 (leucine-rich repeat kinase 2)
- Pdzrn3 (PDZ domain containing RING finger 3)
- Scamp1 (secretory carrier membrane protein 1)
- Sema4b (semaphorin 4B)
- Chrnb1 (cholinergic receptor nicotinic beta 1 subunit)
- Grik2 (glutamate ionotropic receptor kainate type subunit 2)
- Syp (synaptophysin)
- Eps8 (EGFR pathway substrate 8, signaling adaptor)
- Cplx4 (complexin 4)
- Cacnb4 (calcium voltage-gated channel auxiliary subunit beta 4)
- Olfm2 (olfactomedin 2)
- Slc8a3 (solute carrier family 8 member A3)
- Dgki (diacylglycerol kinase, iota)
- Shisa9 (shisa family member 9)
- Ctbp2 (C-terminal binding protein 2)
- Slc1a3 (solute carrier family 1 member 3)
- Sorcs2 (sortilin-related VPS10 domain containing receptor 2)
- Vps35 (VPS35 retromer complex component)
- Mapk8ip1 (mitogen-activated protein kinase 8 interacting protein 1)
- Neto1 (neuropilin and tolloid like 1)
- Syn3 (synapsin III)
- Ache (acetylcholinesterase)
- Grin3a (glutamate ionotropic receptor NMDA type subunit 3A)
- Slitrk1 (SLIT and NTRK-like family, member 1)
- Bsn (bassoon (presynaptic cytomatrix protein))
- Itga5 (integrin subunit alpha 5)
- Slc1a2 (solute carrier family 1 member 2)
- Zdhhc5 (zDHHC palmitoyltransferase 5)
- App (amyloid beta precursor protein)
- Cplx3 (complexin 3)
- Calb1 (calbindin 1)
- Rapsn (receptor-associated protein of the synapse)
- Usp14 (ubiquitin specific peptidase 14)

Genes annotated directly: is active in, ISO | located in, IEA (4):
- Arpc2 (actin related protein 2/3 complex, subunit 2)
- Tsc2 (TSC complex subunit 2)
- Mpdz (multiple PDZ domain crumbs cell polarity complex component)
- Bin1 (bridging integrator 1)

Genes annotated directly: is active in, IBA | located in, ISS; IEA; ISO (5):
Cadm1 Kcna1 Itgb3 Fam107a Slc6a4

Genes annotated directly: is active in, IBA; ISO (5):
Plcxd3, Gpc6, Cntnap2, Adora3, Gpc1

Genes annotated directly: is active in, IBA | located in, IEA; ISO (9):
- Dmd (dystrophin)
- Spg11 (SPG11 vesicle trafficking associated, spatacsin)
- Sdk2 (sidekick cell adhesion molecule 2)
- Adora1 (adenosine A1 receptor)
- Sdk1 (sidekick cell adhesion molecule 1)
- Cbln4 (cerebellin 4 precursor)
- Cbln3 (cerebellin 3 precursor)
- Ptchd1 (patched domain containing 1)
- Sntb1 (syntrophin, beta 1)

Genes annotated directly: is active in, IBA | located in, ISO (9):
- Cpeb3 (cytoplasmic polyadenylation element binding protein 3)
- Fbxo45 (F-box protein 45)
- Itgb1 (integrin subunit beta 1)
- Sorbs2 (sorbin and SH3 domain containing 2)
- Sntb2 (syntrophin, beta 2)
- Dtnb (dystrobrevin, beta)
- Zmynd19 (zinc finger, MYND-type containing 19)
- Map1s (microtubule-associated protein 1S)
- Cpeb4 (cytoplasmic polyadenylation element binding protein 4)

Genes annotated directly: located in, ISS; IEA; ISO (27):
Plaa, Mme, Slc9a5, Atp2b1, Gap43, Adcy8, Arl8b, Atp2b2, Sphk1, Rtn4, Sarm1, Ptprc, Camk2n2, Snca, Colq, Ctnnb1, Tsc22d4, Glra2, Fabp5, Emb, Mkln1, Syn2, Camk2n1, Myo9a, Slc4a10,
Prrt2, Dgkq

Genes annotated directly: is active in, IBA | located in, IEA (5):
Map1b, Camkv, Cpeb1, Dnm2, Doc2a

Genes annotated directly: is active in, IEA (5):
Rps3l1, Rpl37l2, LOC120097744, Rps25l2, Rpl37l4

Shown not to apply (1):
- Myo7a : located in, ISO

Complexes and other annotated entities (9):
- Neuronal nicotinic acetylcholine receptor complex, alpha7-beta2: located in, IEA
- Neuronal nicotinic acetylcholine receptor complex, alpha7: located in, IEA
- Muscle-type nicotinic acetylcholine receptor complex, alpha1-beta1-delta-gamma: located in, IEA
- Neuronal nicotinic acetylcholine receptor complex, alpha3-beta4: located in, IEA
- Neuronal nicotinic acetylcholine receptor complex, alpha9: located in, IEA
- Neuronal nicotinic acetylcholine receptor complex, alpha9-alpha10: located in, IEA
- GABA-A receptor, alpha1-beta3-gamma2: located in, IEA
- GABA-B receptor complex: located in, IEA
- Neuronal nicotinic acetylcholine receptor complex, alpha3-alpha6-beta2-beta3: located in, IEA
